Structure: zone B Johnston organ neuron
Species: Drosophila melanogaster
Database: Alliance of Genome Resources curated wild-type expression
Description: Johnston organ neuron that innervates zone B of the antennal mechanosensory and motor center (AMMC). The cell bodies of these neurons are distributed as a ring in the middle layer of cells within the Johnston organ (Kamikouchi et al., 2006). These neurons respond to vibrations and are activated when stimulated with courtship pulse song, with greater activation at lower frequency (Kamikouchi et al., 2009).
Identifier: FBbt:00100009
Synonyms: JO-B; JO-B neuron; zone B Johnston's organ neuron; zone B JON
Parent terms: is a auditory sensory neuron; is a Johnston organ neuron

Genes expressed here (3):
- nan (nanchung): (adult stage, in situ reporter) PMID:29691331; (adult stage, in situ reporter) PMID:19279630
- nompC (no mechanoreceptor potential C): (adult stage, in situ reporter) PMID:19279630
- ph-p (polyhomeotic proximal): (adult stage, in situ reporter) PMID:16998934; (adult stage, in situ reporter) PMID:19279630
